Relations of Homo sapiens CCL4 in MSigDB transcription factor motif sets, through Pathway Commons

CCL4 has its expression controlled by ATF3; CBFA2T2; CBFA2T3; REPIN1; RUNX1.